GO term: carbon monoxide sensor activity
Species: Caenorhabditis elegans
Database: Gene Ontology annotations
Description: Binding to and responding, e.g. by conformational change, to changes in the cellular level of carbon monoxide (CO).
Identifier: GO:0070027
Synonyms: carbon monoxide sensing activity
Parent terms: is a molecular sensor activity
Aspect: molecular function
Evidence codes: IDA direct assay

Genes annotated directly (1):
- gcy-33 (Soluble guanylate cyclase gcy-33;guanylate cyclase): enables, IDA PMID:21491957
